Organism: Homo sapiens
Source: Enrichr library Jensen DISEASES
Set type: genes associated with a disease
Resource: http://diseases.jensenlab.org/

Genes (16):
- BCS1L (BCS1 ubiquinol-cytochrome c reductase complex chaperone)
- CFL2 (cofilin 2)
- CHRNA1 (cholinergic receptor nicotinic alpha 1 subunit)
- CHRNB1 (cholinergic receptor nicotinic beta 1 subunit)
- CHRND (cholinergic receptor nicotinic delta subunit)
- CHRNG (cholinergic receptor nicotinic gamma subunit)
- CNTN1 (contactin 1)
- DOK7 (docking protein 7)
- FLVCR2 (FLVCR choline and putative heme transporter 2)
- GBE1 (1,4-alpha-glucan branching enzyme 1)
- MYH3 (myosin heavy chain 3)
- RAPSN (receptor associated protein of the synapse)
- RYR1 (ryanodine receptor 1)
- TNNI2 (troponin I2, fast skeletal type)
- TNNT3 (troponin T3, fast skeletal type)
- TPM2 (tropomyosin 2)

Gene list: Multiple pterygium syndrome
